# Decreased NK T Cell Number MP:0008040

Organism: Mus musculus
Source: Enrichr library MGI Mammalian Phenotype Level 4 2024
Set type: genes associated with a phenotype
Resource: http://www.informatics.jax.org/

Genes (47):
Il17rb Pdia6 Zfp335 Cxcl16 Bach2 Lmbr1l Pld4 Clpp Vav1 Tox Tbk1 Cd247 Atf2 Sik3 Il2rb Nfkb1 Pik3r1 Lcp2 Id2 Pcsk1 Mfng Zbtb16 Map3k14 Ptprc Abcg8
Elf4 Tap2 Cog6 Ncf2 Gpr83 Kmt2e Tbx21 Rag2 Jak3 Nub1 Stim1 Sh2d1a Prkcq Txnip Rasal3 Cd1d1 Il15 Prkdc Cd38 Ppp3cb Il15ra Relb
